GO term: cellular response to ether
Species: Rattus norvegicus
Database: Gene Ontology annotations
Description: Any process that results in a change in state or activity of a cell (in terms of movement, secretion, enzyme production, gene expression, etc.) as a result of a ether stimulus.
Identifier: GO:0071362
Parent terms: is a response to ether; is a cellular response to oxygen-containing compound
Child terms with annotated genes: cellular response to rapamycin (7); cellular response to 2-O-acetyl-1-O-hexadecyl-sn-glycero-3-phosphocholine (1); cellular response to ionomycin (8); cellular response to curcumin (4)
Aspect: biological process
Evidence codes: IEP expression pattern

Genes annotated directly (1):
- Cfl1 (cofilin 1): involved in, IEP PMID:24239914

Further genes annotated to more specific terms (20):
Nanog, Sirt1, Ptafr, Zfp683, Zc3h12a, Serpine1, Grin2b, Grk2, Golph3, Plcb1, Arpc2, Larp1, Cd4, Cav3, Ppargc1a, Cdk4, Hnf1a, Lrrk2, Ep300, Hnrnpk
